Organism: Mus musculus
Source: Enrichr library MGI Mammalian Phenotype 2017
Set type: genes associated with a phenotype

Genes (10):
Otc, Ak1, Tpmt, Nqo1, Upp1, Tymp, Ampd3, Mthfd1, Adk, Taldo1

Gene set: MP:0003806 abnormal nucleotide metabolism
